Set: aurora
Species: Homo sapiens
Database: Harmonizome dataset GeneRIF Biological Term Annotations
Set type: biological term
Association: gene-biological term associations from literature-supported statements describing functions of genes
Measurement: association by literature curation

Genes (151):
ABCB1, ABCG2, ABL1, ABL2, AJUBA, ARPC1B, AURKA, AURKAIP1, AURKB, AURKC, BARD1, BIRC5, BORA, BRCA1, BRCA2, BRD4, BUB1, BUB1B, CBX5, CCND1, CDCA2, CDCA8, CDH1, CDK1, CDKN1A,
CENPE, CENPI, CETN2, CHEK1, CHEK2, CHMP4C, CHUK, CKAP5, CLTC, CTNNB1, CUL3, DCTN1, DGCR8, DIAPH3, DLGAP5, DROSHA, DSN1, E2F1, ELK1, ESPL1, ESR1, EWSR1, FBXL7, FBXW7, FOXO1,
FRY, GADD45A, HASPIN, HDAC5, HDAC6, HIF1A, HMGN2, HSPA4, ID1, IKBKB, INCENP, JAK2, KIF18B, KIF20A, KIF22, KIF23, KIF2A, KIF2C, KIF4A, KLHL21, KNL1, KNTC1, LATS2, LIMK2, MAD2L1,
MAPK14, MAPRE1, MAPRE3, MIR199A1, MKI67, MST1, MTUS2, MYBBP1A, MYCN, MYL2, MYLK, NDC80, NEDD1, NEDD9, NINL, NOC2L, NPLOC4, NPM1, NSFL1C, PARD3, PCNA, PEBP1, PGR, PHLDA1, PIK3CB,
PLEKHG6, PLK1, PLK3, PML, POGZ, PPP1CA, PPP1R11, PPP1R2, PPP1R7, PPP2R5C, PPP2R5E, PPP6C, PRC1, PRKAA1, PTTG1, RACGAP1, RASSF1, RASSF5, RASSF7, RB1, ROCK1, SGO2, SKA1, SKA2, SKA3,
SKI, SMARCB1, SPDL1, SPDYC, SSU72, STMN1, STX16, TACC1, TACC3, TERF2, TMTC1, TMTC2, TNFSF10, TP53, TPX2, TTK, UBXN2B, UFD1, USP39, WWC1, XIST, XPO1, YWHAQ, YY1, ZNF239,
ZW10
